microtubule-based movement (GO:0007018)
Homo sapiens, miEAA, GO Annotations indirect mature

microRNAs (754):
hsa-let-7a-5p, hsa-let-7b-5p, hsa-let-7c-5p, hsa-let-7d-5p, hsa-let-7e-5p, hsa-let-7f-2-3p, hsa-let-7f-5p, hsa-let-7g-5p, hsa-let-7i-5p, hsa-miR-1-3p, hsa-miR-101-3p, hsa-miR-103a-3p, hsa-miR-106a-5p, hsa-miR-106b-5p, hsa-miR-107, hsa-miR-10a-5p, hsa-miR-10b-3p, hsa-miR-10b-5p, hsa-miR-1180-3p, hsa-miR-1183, hsa-miR-1185-1-3p, hsa-miR-1185-2-3p, hsa-miR-1193, hsa-miR-122-5p, hsa-miR-1224-3p,
hsa-miR-1225-3p, hsa-miR-1226-5p, hsa-miR-1228-3p, hsa-miR-122b-3p, hsa-miR-1231, hsa-miR-1233-3p, hsa-miR-1233-5p, hsa-miR-1236-3p, hsa-miR-124-3p, hsa-miR-1245b-3p, hsa-miR-1247-5p, hsa-miR-1251-5p, hsa-miR-1257, hsa-miR-125a-3p, hsa-miR-125a-5p, hsa-miR-125b-5p, hsa-miR-126-5p, hsa-miR-1260a, hsa-miR-1260b, hsa-miR-1265, hsa-miR-1271-3p, hsa-miR-1273h-5p, hsa-miR-1277-5p, hsa-miR-128-3p, hsa-miR-1284,
hsa-miR-1285-5p, hsa-miR-1288-5p, hsa-miR-1289, hsa-miR-129-5p, hsa-miR-1292-5p, hsa-miR-1296-5p, hsa-miR-1301-3p, hsa-miR-1303, hsa-miR-1304-5p, hsa-miR-130a-3p, hsa-miR-130b-3p, hsa-miR-1321, hsa-miR-1324, hsa-miR-133a-3p, hsa-miR-1343-3p, hsa-miR-1343-5p, hsa-miR-135a-3p, hsa-miR-135a-5p, hsa-miR-135b-5p, hsa-miR-140-3p, hsa-miR-141-3p, hsa-miR-142-3p, hsa-miR-142-5p, hsa-miR-144-3p, hsa-miR-145-5p,
hsa-miR-1468-3p, hsa-miR-146a-5p, hsa-miR-146b-3p, hsa-miR-1470, hsa-miR-147a, hsa-miR-148a-3p, hsa-miR-148b-3p, hsa-miR-148b-5p, hsa-miR-149-3p, hsa-miR-149-5p, hsa-miR-152-3p, hsa-miR-1538, hsa-miR-155-5p, hsa-miR-15a-5p, hsa-miR-15b-5p, hsa-miR-16-5p, hsa-miR-17-5p, hsa-miR-181a-5p, hsa-miR-181b-2-3p, hsa-miR-181b-3p, hsa-miR-181b-5p, hsa-miR-181c-5p, hsa-miR-181d-5p, hsa-miR-1827, hsa-miR-183-3p,
hsa-miR-183-5p, hsa-miR-184, hsa-miR-185-5p, hsa-miR-186-3p, hsa-miR-186-5p, hsa-miR-188-3p, hsa-miR-188-5p, hsa-miR-191-5p, hsa-miR-1910-3p, hsa-miR-1910-5p, hsa-miR-1914-3p, hsa-miR-192-3p, hsa-miR-192-5p, hsa-miR-193b-3p, hsa-miR-194-5p, hsa-miR-195-5p, hsa-miR-196a-5p, hsa-miR-196b-5p, hsa-miR-197-3p, hsa-miR-1972, hsa-miR-1976, hsa-miR-19a-3p, hsa-miR-19b-1-5p, hsa-miR-19b-3p, hsa-miR-200a-3p,
hsa-miR-200b-3p, hsa-miR-200c-3p, hsa-miR-202-5p, hsa-miR-203a-3p, hsa-miR-203b-5p, hsa-miR-204-3p, hsa-miR-205-3p, hsa-miR-2053, hsa-miR-2054, hsa-miR-208a-5p, hsa-miR-208b-5p, hsa-miR-20a-5p, hsa-miR-20b-5p, hsa-miR-21-3p, hsa-miR-21-5p, hsa-miR-2114-5p, hsa-miR-2116-5p, hsa-miR-214-3p, hsa-miR-214-5p, hsa-miR-215-5p, hsa-miR-216a-5p, hsa-miR-218-5p, hsa-miR-22-5p, hsa-miR-221-3p, hsa-miR-222-3p,
hsa-miR-2276-3p, hsa-miR-2392, hsa-miR-23a-3p, hsa-miR-24-3p, hsa-miR-25-3p, hsa-miR-25-5p, hsa-miR-26b-5p, hsa-miR-27b-3p, hsa-miR-27b-5p, hsa-miR-2909, hsa-miR-29a-3p, hsa-miR-29b-2-5p, hsa-miR-29b-3p, hsa-miR-29c-3p, hsa-miR-301a-3p, hsa-miR-301b-3p, hsa-miR-302a-3p, hsa-miR-302b-3p, hsa-miR-302c-3p, hsa-miR-302d-3p, hsa-miR-302e, hsa-miR-30a-5p, hsa-miR-30b-3p, hsa-miR-30b-5p, hsa-miR-30c-1-3p,
hsa-miR-30c-2-3p, hsa-miR-30c-5p, hsa-miR-30d-5p, hsa-miR-30e-5p, hsa-miR-3116, hsa-miR-3117-5p, hsa-miR-3120-5p, hsa-miR-3121-3p, hsa-miR-3122, hsa-miR-3129-3p, hsa-miR-3133, hsa-miR-3134, hsa-miR-3136-3p, hsa-miR-3140-5p, hsa-miR-3147, hsa-miR-3148, hsa-miR-3154, hsa-miR-3156-3p, hsa-miR-3160-3p, hsa-miR-3162-3p, hsa-miR-3162-5p, hsa-miR-3163, hsa-miR-3165, hsa-miR-3168, hsa-miR-3173-5p,
hsa-miR-3177-5p, hsa-miR-3184-5p, hsa-miR-3187-3p, hsa-miR-3190-5p, hsa-miR-3197, hsa-miR-32-3p, hsa-miR-32-5p, hsa-miR-323b-3p, hsa-miR-324-5p, hsa-miR-326, hsa-miR-329-3p, hsa-miR-331-3p, hsa-miR-335-5p, hsa-miR-337-3p, hsa-miR-338-3p, hsa-miR-339-5p, hsa-miR-340-5p, hsa-miR-342-3p, hsa-miR-342-5p, hsa-miR-345-3p, hsa-miR-34a-5p, hsa-miR-34b-3p, hsa-miR-3605-5p, hsa-miR-3606-3p, hsa-miR-3606-5p,
hsa-miR-3609, hsa-miR-3612, hsa-miR-3613-3p, hsa-miR-3614-5p, hsa-miR-3617-5p, hsa-miR-362-3p, hsa-miR-3622a-3p, hsa-miR-3622b-3p, hsa-miR-363-3p, hsa-miR-3646, hsa-miR-3650, hsa-miR-3657, hsa-miR-3663-5p, hsa-miR-3664-3p, hsa-miR-3666, hsa-miR-3667-3p, hsa-miR-367-3p, hsa-miR-3670, hsa-miR-3675-3p, hsa-miR-3682-3p, hsa-miR-3689a-3p, hsa-miR-3689b-3p, hsa-miR-3689c, hsa-miR-3689d, hsa-miR-371a-5p,
hsa-miR-371b-5p, hsa-miR-372-3p, hsa-miR-372-5p, hsa-miR-373-3p, hsa-miR-373-5p, hsa-miR-374b-3p, hsa-miR-374c-5p, hsa-miR-378a-5p, hsa-miR-3913-5p, hsa-miR-3914, hsa-miR-3922-5p, hsa-miR-3924, hsa-miR-3926, hsa-miR-3927-5p, hsa-miR-3929, hsa-miR-3934-5p, hsa-miR-3936, hsa-miR-3941, hsa-miR-3942-3p, hsa-miR-3943, hsa-miR-3945, hsa-miR-410-3p, hsa-miR-412-3p, hsa-miR-423-3p, hsa-miR-423-5p,
hsa-miR-424-5p, hsa-miR-425-3p, hsa-miR-425-5p, hsa-miR-4252, hsa-miR-4253, hsa-miR-4255, hsa-miR-4256, hsa-miR-4262, hsa-miR-4263, hsa-miR-4264, hsa-miR-4270, hsa-miR-4271, hsa-miR-4275, hsa-miR-4276, hsa-miR-4282, hsa-miR-4284, hsa-miR-429, hsa-miR-4292, hsa-miR-4294, hsa-miR-4295, hsa-miR-4300, hsa-miR-4303, hsa-miR-4306, hsa-miR-431-5p, hsa-miR-4310,
hsa-miR-4313, hsa-miR-432-5p, hsa-miR-4324, hsa-miR-4325, hsa-miR-4328, hsa-miR-4329, hsa-miR-4330, hsa-miR-4420, hsa-miR-4422, hsa-miR-4424, hsa-miR-4425, hsa-miR-4432, hsa-miR-4433a-3p, hsa-miR-4433b-3p, hsa-miR-4435, hsa-miR-4441, hsa-miR-4443, hsa-miR-4446-5p, hsa-miR-4452, hsa-miR-4455, hsa-miR-4458, hsa-miR-4464, hsa-miR-4466, hsa-miR-4468, hsa-miR-4471,
hsa-miR-4474-3p, hsa-miR-4478, hsa-miR-4482-3p, hsa-miR-4484, hsa-miR-4486, hsa-miR-4487, hsa-miR-4496, hsa-miR-4500, hsa-miR-4509, hsa-miR-450a-1-3p, hsa-miR-450b-3p, hsa-miR-4512, hsa-miR-451b, hsa-miR-4523, hsa-miR-4524a-3p, hsa-miR-4524a-5p, hsa-miR-4524b-5p, hsa-miR-4530, hsa-miR-454-3p, hsa-miR-455-3p, hsa-miR-4633-3p, hsa-miR-4635, hsa-miR-4640-5p, hsa-miR-4644, hsa-miR-4645-3p,
hsa-miR-4646-5p, hsa-miR-4649-3p, hsa-miR-4649-5p, hsa-miR-4650-5p, hsa-miR-4660, hsa-miR-4667-5p, hsa-miR-4669, hsa-miR-4676-5p, hsa-miR-4677-5p, hsa-miR-4680-3p, hsa-miR-4682, hsa-miR-4684-5p, hsa-miR-4690-5p, hsa-miR-4694-3p, hsa-miR-4695-5p, hsa-miR-4696, hsa-miR-4699-5p, hsa-miR-4700-3p, hsa-miR-4700-5p, hsa-miR-4701-5p, hsa-miR-4709-3p, hsa-miR-4716-3p, hsa-miR-4716-5p, hsa-miR-4722-5p, hsa-miR-4723-5p,
hsa-miR-4725-3p, hsa-miR-4726-5p, hsa-miR-4728-5p, hsa-miR-4731-5p, hsa-miR-4733-5p, hsa-miR-4739, hsa-miR-4744, hsa-miR-4745-3p, hsa-miR-4746-3p, hsa-miR-4747-5p, hsa-miR-4748, hsa-miR-4750-3p, hsa-miR-4755-3p, hsa-miR-4756-5p, hsa-miR-4762-3p, hsa-miR-4764-5p, hsa-miR-4768-3p, hsa-miR-4768-5p, hsa-miR-4772-5p, hsa-miR-4775, hsa-miR-4776-3p, hsa-miR-4777-3p, hsa-miR-4779, hsa-miR-4781-3p, hsa-miR-4786-5p,
hsa-miR-4789-5p, hsa-miR-4793-3p, hsa-miR-4794, hsa-miR-4795-3p, hsa-miR-4796-3p, hsa-miR-4799-5p, hsa-miR-484, hsa-miR-485-5p, hsa-miR-493-3p, hsa-miR-494-3p, hsa-miR-496, hsa-miR-497-5p, hsa-miR-499a-3p, hsa-miR-499b-3p, hsa-miR-5002-3p, hsa-miR-5006-5p, hsa-miR-500a-3p, hsa-miR-500a-5p, hsa-miR-503-5p, hsa-miR-504-3p, hsa-miR-5047, hsa-miR-505-3p, hsa-miR-505-5p, hsa-miR-506-5p, hsa-miR-508-5p,
hsa-miR-5089-5p, hsa-miR-510-3p, hsa-miR-510-5p, hsa-miR-5100, hsa-miR-511-3p, hsa-miR-511-5p, hsa-miR-512-3p, hsa-miR-512-5p, hsa-miR-513a-3p, hsa-miR-513c-3p, hsa-miR-515-5p, hsa-miR-516a-3p, hsa-miR-516b-3p, hsa-miR-517-5p, hsa-miR-5186, hsa-miR-5189-3p, hsa-miR-5194, hsa-miR-5196-3p, hsa-miR-5196-5p, hsa-miR-5197-3p, hsa-miR-519a-3p, hsa-miR-519b-3p, hsa-miR-519c-3p, hsa-miR-519d-3p, hsa-miR-519e-5p,
hsa-miR-520a-3p, hsa-miR-520b-3p, hsa-miR-520c-3p, hsa-miR-520d-3p, hsa-miR-520e-3p, hsa-miR-520f-5p, hsa-miR-520g-3p, hsa-miR-520h, hsa-miR-526b-3p, hsa-miR-526b-5p, hsa-miR-532-3p, hsa-miR-539-5p, hsa-miR-545-5p, hsa-miR-548a-3p, hsa-miR-548a-5p, hsa-miR-548aa, hsa-miR-548ab, hsa-miR-548ac, hsa-miR-548ad-5p, hsa-miR-548ae-3p, hsa-miR-548ae-5p, hsa-miR-548ag, hsa-miR-548ah-3p, hsa-miR-548ah-5p, hsa-miR-548ai,
hsa-miR-548aj-3p, hsa-miR-548aj-5p, hsa-miR-548ak, hsa-miR-548am-3p, hsa-miR-548am-5p, hsa-miR-548ap-3p, hsa-miR-548ap-5p, hsa-miR-548aq-3p, hsa-miR-548aq-5p, hsa-miR-548ar-3p, hsa-miR-548ar-5p, hsa-miR-548as-3p, hsa-miR-548as-5p, hsa-miR-548at-3p, hsa-miR-548au-5p, hsa-miR-548av-3p, hsa-miR-548av-5p, hsa-miR-548aw, hsa-miR-548ay-3p, hsa-miR-548ay-5p, hsa-miR-548az-3p, hsa-miR-548az-5p, hsa-miR-548b-5p, hsa-miR-548ba, hsa-miR-548bb-3p,
hsa-miR-548bb-5p, hsa-miR-548c-3p, hsa-miR-548c-5p, hsa-miR-548d-3p, hsa-miR-548d-5p, hsa-miR-548e-3p, hsa-miR-548f-3p, hsa-miR-548f-5p, hsa-miR-548g-3p, hsa-miR-548g-5p, hsa-miR-548h-3p, hsa-miR-548h-5p, hsa-miR-548i, hsa-miR-548j-3p, hsa-miR-548j-5p, hsa-miR-548k, hsa-miR-548l, hsa-miR-548n, hsa-miR-548o-5p, hsa-miR-548s, hsa-miR-548t-3p, hsa-miR-548t-5p, hsa-miR-548u, hsa-miR-548v, hsa-miR-548w,
hsa-miR-548x-3p, hsa-miR-548x-5p, hsa-miR-548y, hsa-miR-548z, hsa-miR-550a-3-5p, hsa-miR-550a-5p, hsa-miR-550b-2-5p, hsa-miR-555, hsa-miR-558, hsa-miR-5583-5p, hsa-miR-5584-3p, hsa-miR-5589-5p, hsa-miR-559, hsa-miR-5591-5p, hsa-miR-567, hsa-miR-5680, hsa-miR-5682, hsa-miR-5683, hsa-miR-5684, hsa-miR-5690, hsa-miR-5693, hsa-miR-5698, hsa-miR-570-5p, hsa-miR-5700, hsa-miR-574-5p,
hsa-miR-575, hsa-miR-576-5p, hsa-miR-578, hsa-miR-581, hsa-miR-582-5p, hsa-miR-583, hsa-miR-585-5p, hsa-miR-588, hsa-miR-590-3p, hsa-miR-603, hsa-miR-6073, hsa-miR-6074, hsa-miR-6075, hsa-miR-6081, hsa-miR-6089, hsa-miR-6090, hsa-miR-6124, hsa-miR-6125, hsa-miR-6131, hsa-miR-6134, hsa-miR-615-3p, hsa-miR-616-5p, hsa-miR-6165, hsa-miR-619-5p, hsa-miR-626,
hsa-miR-628-5p, hsa-miR-633, hsa-miR-637, hsa-miR-640, hsa-miR-641, hsa-miR-646, hsa-miR-6499-5p, hsa-miR-650, hsa-miR-6500-3p, hsa-miR-6500-5p, hsa-miR-6501-3p, hsa-miR-6502-3p, hsa-miR-6506-5p, hsa-miR-6508-3p, hsa-miR-651-3p, hsa-miR-6510-5p, hsa-miR-6511a-5p, hsa-miR-6512-3p, hsa-miR-6513-3p, hsa-miR-6513-5p, hsa-miR-6514-3p, hsa-miR-6515-3p, hsa-miR-6515-5p, hsa-miR-652-3p, hsa-miR-654-3p,
hsa-miR-655-3p, hsa-miR-655-5p, hsa-miR-659-3p, hsa-miR-661, hsa-miR-663b, hsa-miR-664a-5p, hsa-miR-665, hsa-miR-671-3p, hsa-miR-671-5p, hsa-miR-6715a-3p, hsa-miR-6718-5p, hsa-miR-6720-5p, hsa-miR-6726-5p, hsa-miR-6728-5p, hsa-miR-6729-5p, hsa-miR-6730-3p, hsa-miR-6731-5p, hsa-miR-6734-5p, hsa-miR-6738-5p, hsa-miR-6742-3p, hsa-miR-6746-5p, hsa-miR-6747-3p, hsa-miR-6749-3p, hsa-miR-675-5p, hsa-miR-6750-3p,
hsa-miR-6754-3p, hsa-miR-6754-5p, hsa-miR-6755-3p, hsa-miR-6760-5p, hsa-miR-6765-5p, hsa-miR-6771-3p, hsa-miR-6771-5p, hsa-miR-6776-3p, hsa-miR-6778-5p, hsa-miR-6779-5p, hsa-miR-6780a-5p, hsa-miR-6780b-5p, hsa-miR-6782-3p, hsa-miR-6783-3p, hsa-miR-6783-5p, hsa-miR-6784-3p, hsa-miR-6785-5p, hsa-miR-6786-5p, hsa-miR-6788-3p, hsa-miR-6788-5p, hsa-miR-6790-3p, hsa-miR-6791-5p, hsa-miR-6794-5p, hsa-miR-6798-5p, hsa-miR-6799-3p,
hsa-miR-6799-5p, hsa-miR-6801-5p, hsa-miR-6804-3p, hsa-miR-6804-5p, hsa-miR-6807-5p, hsa-miR-6808-5p, hsa-miR-6809-3p, hsa-miR-6811-3p, hsa-miR-6814-5p, hsa-miR-6817-3p, hsa-miR-6818-5p, hsa-miR-6821-3p, hsa-miR-6821-5p, hsa-miR-6825-5p, hsa-miR-6827-5p, hsa-miR-6828-5p, hsa-miR-6833-3p, hsa-miR-6834-5p, hsa-miR-6835-3p, hsa-miR-6837-3p, hsa-miR-6838-5p, hsa-miR-6843-3p, hsa-miR-6847-3p, hsa-miR-6848-3p, hsa-miR-6849-3p,
hsa-miR-6851-5p, hsa-miR-6852-5p, hsa-miR-6854-5p, hsa-miR-6858-3p, hsa-miR-6862-3p, hsa-miR-6862-5p, hsa-miR-6865-3p, hsa-miR-6867-5p, hsa-miR-6868-3p, hsa-miR-6869-5p, hsa-miR-6870-5p, hsa-miR-6871-3p, hsa-miR-6873-3p, hsa-miR-6874-3p, hsa-miR-6874-5p, hsa-miR-6876-3p, hsa-miR-6880-5p, hsa-miR-6883-5p, hsa-miR-6884-5p, hsa-miR-6887-3p, hsa-miR-6889-3p, hsa-miR-6893-5p, hsa-miR-6894-5p, hsa-miR-6895-5p, hsa-miR-7-5p,
hsa-miR-7106-5p, hsa-miR-7108-5p, hsa-miR-7111-5p, hsa-miR-7113-5p, hsa-miR-7154-3p, hsa-miR-7155-3p, hsa-miR-7155-5p, hsa-miR-7156-3p, hsa-miR-7157-5p, hsa-miR-7159-3p, hsa-miR-7160-3p, hsa-miR-7160-5p, hsa-miR-7161-5p, hsa-miR-7162-3p, hsa-miR-7162-5p, hsa-miR-759, hsa-miR-764, hsa-miR-765, hsa-miR-766-3p, hsa-miR-767-5p, hsa-miR-769-3p, hsa-miR-769-5p, hsa-miR-7703, hsa-miR-7705, hsa-miR-7845-5p,
hsa-miR-7847-3p, hsa-miR-7852-3p, hsa-miR-7976, hsa-miR-7977, hsa-miR-8054, hsa-miR-8055, hsa-miR-8059, hsa-miR-8077, hsa-miR-8085, hsa-miR-8089, hsa-miR-8485, hsa-miR-873-5p, hsa-miR-874-3p, hsa-miR-877-3p, hsa-miR-887-5p, hsa-miR-889-5p, hsa-miR-892a, hsa-miR-892c-5p, hsa-miR-9-5p, hsa-miR-920, hsa-miR-922, hsa-miR-92a-3p, hsa-miR-92b-3p, hsa-miR-93-5p, hsa-miR-939-3p,
hsa-miR-939-5p, hsa-miR-940, hsa-miR-942-5p, hsa-miR-98-5p
